Set: AMER1
Species: Homo sapiens
Database: Harmonizome dataset Pathway Commons Protein-Protein Interactions
Description: APC membrane recruitment protein 1. The protein encoded by this gene upregulates trancriptional activation by the Wilms tumor protein and interacts with many other proteins, including CTNNB1, APC, AXIN1, and AXIN2. Defects in this gene are a cause of osteopathia striata with cranial sclerosis (OSCS). [provided by RefSeq, May 2010] (NCBI Entrez Gene Database, 139285)
Link: http://www.ncbi.nlm.nih.gov/gene/139285
Set type: interacting protein
Association: protein-protein associations from low-throughput or high-throughput protein-protein interaction data
Measurement: association by data aggregation

Genes (113):
- TRIM27 (tripartite motif containing 27)
- PSMC1 (proteasome 26S subunit, ATPase 1)
- PSMC3 (proteasome 26S subunit, ATPase 3)
- PSME2 (proteasome activator subunit 2)
- FRAT2 (FRAT regulator of Wnt signaling pathway 2)
- PSMD6 (proteasome 26S subunit, non-ATPase 6)
- CSNK1A1 (casein kinase 1 alpha 1)
- CEP89 (centrosomal protein 89)
- PSMB1 (proteasome 20S subunit beta 1)
- KEAP1 (kelch like ECH associated protein 1)
- PSMD4 (proteasome 26S subunit ubiquitin receptor, non-ATPase 4)
- NUP160 (nucleoporin 160)
- USP54 (ubiquitin specific peptidase 54)
- PPFIA1 (PPFI scaffold protein A1)
- BAG2 (BAG cochaperone 2)
- CEP72 (centrosomal protein 72)
- PSMD11 (proteasome 26S subunit, non-ATPase 11)
- PSMA5 (proteasome 20S subunit alpha 5)
- DLG1 (discs large MAGUK scaffold protein 1)
- PSMD14 (proteasome 26S subunit, non-ATPase 14)
- PSMD12 (proteasome 26S subunit, non-ATPase 12)
- STXBP4 (syntaxin binding protein 4)
- ALMS1 (ALMS1 centrosome and basal body associated protein)
- PSMD5 (proteasome 26S subunit, non-ATPase 5)
- PSMA7 (proteasome 20S subunit alpha 7)
- PHF6 (PHD finger protein 6)
- PSMA3 (proteasome 20S subunit alpha 3)
- CSNK1E (casein kinase 1 epsilon)
- PKP4 (plakophilin 4)
- AXIN1 (axin 1)
- CEP85 (centrosomal protein 85)
- PSMA4 (proteasome 20S subunit alpha 4)
- PSMA2 (proteasome 20S subunit alpha 2)
- OFD1 (OFD1 centriole and centriolar satellite protein)
- PSMD13 (proteasome 26S subunit, non-ATPase 13)
- PPFIBP1 (PPFIB scaffold protein 1)
- PSMB8 (proteasome 20S subunit beta 8)
- NOTCH2 (notch receptor 2)
- AMOTL1 (angiomotin like 1)
- PSMB7 (proteasome 20S subunit beta 7)
- APC (APC regulator of Wnt signaling pathway)
- PSMA1 (proteasome 20S subunit alpha 1)
- AMER3 (APC membrane recruitment protein 3)
- MPHOSPH9 (M-phase phosphoprotein 9)
- SIPA1L3 (signal induced proliferation associated 1 like 3)
- PSME3 (proteasome activator subunit 3)
- ENTR1 (endosome associated trafficking regulator 1)
- TRIM37 (tripartite motif containing 37)
- BTRC (beta-transducin repeat containing E3 ubiquitin protein ligase)
- PSMB6 (proteasome 20S subunit beta 6)
- CEP192 (centrosomal protein 192)
- TCHP (trichoplein keratin filament binding)
- MIA3 (MIA SH3 domain ER export factor 3)
- MAP3K1 (mitogen-activated protein kinase kinase kinase 1)
- CNTROB (centrobin, centriole duplication and spindle assembly protein)
- CEP250 (centrosomal protein 250)
- PSMB5 (proteasome 20S subunit beta 5)
- CTNNB1 (catenin beta 1)
- PSMB4 (proteasome 20S subunit beta 4)
- PSMB10 (proteasome 20S subunit beta 10)
- CCDC77 (coiled-coil domain containing 77)
- LZTS2 (leucine zipper tumor suppressor 2)
- SEC16A (SEC16 homolog A, endoplasmic reticulum export factor)
- LATS2 (large tumor suppressor kinase 2)
- GSK3B (glycogen synthase kinase 3 beta)
- PSMB3 (proteasome 20S subunit beta 3)
- ANAPC1 (anaphase promoting complex subunit 1)
- PSMA8 (proteasome 20S subunit alpha 8)
- SIPA1L1 (signal induced proliferation associated 1 like 1)
- CEP295 (centrosomal protein 295)
- PSMD2 (proteasome 26S subunit ubiquitin receptor, non-ATPase 2)
- PSMA6 (proteasome 20S subunit alpha 6)
- AMOTL2 (angiomotin like 2)
- PPP2CA (protein phosphatase 2 catalytic subunit alpha)
- NINL (ninein like)
- ZNF318 (zinc finger protein 318)
- YTHDC2 (YTH N6-methyladenosine RNA binding protein C2)
- PSMC2 (proteasome 26S subunit, ATPase 2)
- FRAT1 (FRAT regulator of Wnt signaling pathway 1)
- PSMB9 (proteasome 20S subunit beta 9)
- PSMC4 (proteasome 26S subunit, ATPase 4)
- MPDZ (multiple PDZ domain crumbs cell polarity complex component)
- PSMD1 (proteasome 26S subunit, non-ATPase 1)
- AXIN2 (axin 2)
- PSMD8 (proteasome 26S subunit, non-ATPase 8)
- PSMD10 (proteasome 26S subunit, non-ATPase 10)
- TNRC6B (trinucleotide repeat containing adaptor 6B)
- CCDC88C (coiled-coil and HOOK domain protein 88C)
- RASAL2 (RAS protein activator like 2)
- UBC (ubiquitin C)
- PSME1 (proteasome activator subunit 1)
- PCM1 (pericentriolar material 1)
- PSMD9 (proteasome 26S subunit, non-ATPase 9)
- PSME4 (proteasome activator subunit 4)
- PHLDB2 (pleckstrin homology like domain family B member 2)
- ERC1 (ELKS/RAB6-interacting/CAST family member 1)
- FBXW11 (F-box and WD repeat domain containing 11)
- PARD3 (par-3 family cell polarity regulator)
- BAG5 (BAG cochaperone 5)
- PSMF1 (proteasome inhibitor subunit 1)
- PALS1 (protein associated with LIN7 1, MAGUK p55 family member)
- PSMC6 (proteasome 26S subunit, ATPase 6)
- PSMC5 (proteasome 26S subunit, ATPase 5)
- TANC2 (tetratricopeptide repeat, ankyrin repeat and coiled-coil containing 2)
- USP9X (ubiquitin specific peptidase 9 X-linked)
- NOTCH1 (notch receptor 1)
- PSMD3 (proteasome 26S subunit, non-ATPase 3)
- PSMD7 (proteasome 26S subunit, non-ATPase 7)
- ELAVL1 (ELAV like RNA binding protein 1)
- RANBP2 (RAN binding protein 2)
- PATJ (PATJ crumbs cell polarity complex component)
- ANAPC5 (anaphase promoting complex subunit 5)
- PSMB2 (proteasome 20S subunit beta 2)
